negative regulation of neurogenesis
Macaca mulatta, Gene Ontology annotations

Any process that stops, prevents, or reduces the frequency, rate or extent of neurogenesis, the generation of cells within the nervous system.

Identifier: GO:0050768
Synonyms: down regulation of neurogenesis; down-regulation of neurogenesis; downregulation of neurogenesis
Parent terms: is a negative regulation of cell development; is a regulation of neurogenesis; is a negative regulation of nervous system development
Regulates: negatively regulates neurogenesis
Child terms with annotated genes: negative regulation of neuroblast proliferation (1); negative regulation of gliogenesis (14); negative regulation of axonogenesis (13); negative regulation of dendrite morphogenesis (3)
Aspect: biological process
Evidence codes: IEA electronic annotation

Genes annotated directly: involved in, IEA (14):
- WNT7A (Wnt family member 7A)
- ARHGEF2 (Rho/Rac guanine nucleotide exchange factor 2)
- HOOK3 (hook microtubule tethering protein 3)
- PRTG (protogenin)
- APPL2 (adaptor protein, phosphotyrosine interacting with PH domain and leucine zipper 2)
- WNT3A (Wnt family member 3A)
- B2M (beta-2-microglobulin)
- CCL11 (C-C motif chemokine ligand 11)
- SORL1 (sortilin related receptor 1)
- NOTCH1 (notch receptor 1)
- IGDCC4 (immunoglobulin superfamily DCC subclass member 4)
- CTNNB1 (catenin beta 1)
- PCM1 (pericentriolar material 1)
- LHX2 (LIM homeobox 2)

Further genes annotated to more specific terms (30):
TREM2 EFNB3 DIP2B GDPD2 RTN4R TMEM98 RTN4 SOX11 ATOH1 MAP2 DAAM2 PTPRS GORASP1 CNTFR HES1 EPHA7 RAPGEF2 ULK2 F2 LRP4 ULK1 LDLR NOG THY1 NR1D1
PTN SEMA3G HES5 DPYSL5 MT3
